# ERAS

Organism: Homo sapiens
Source: Harmonizome dataset Pathway Commons Protein-Protein Interactions
Set type: interacting protein
Association: protein-protein associations from low-throughput or high-throughput protein-protein interaction data
Measurement: association by data aggregation

ES cell expressed Ras. This gene encodes a constitutively active member of the small GTPase Ras protein family. The encoded protein activates the phosphatidylinositol 3-kinase signal transduction pathway in undifferentiated stem cells, but is not expressed in differentiated cells. This gene may be involved in cancer and chemotherapy resistance. [provided by RefSeq, Dec 2012] (NCBI Entrez Gene Database, 3266)

Genes (4):
- PIK3CD (phosphatidylinositol-4,5-bisphosphate 3-kinase catalytic subunit delta)
- PIK3CG (phosphatidylinositol-4,5-bisphosphate 3-kinase catalytic subunit gamma)
- PIK3R1 (phosphoinositide-3-kinase regulatory subunit 1)
- RAF1 (Raf-1 proto-oncogene, serine/threonine kinase)

Link: http://www.ncbi.nlm.nih.gov/gene/3266
